microRNA set: renal glucose absorption (GO:0035623)
Species: Homo sapiens
Database: miEAA, GO Annotations indirect mature

microRNAs (13):
hsa-miR-6802-3p, hsa-miR-6862-3p, hsa-miR-4268, hsa-miR-3663-3p, hsa-miR-3155a, hsa-miR-484, hsa-miR-335-5p, hsa-miR-6886-5p, hsa-miR-320a-3p, hsa-miR-3155b, hsa-miR-4286, hsa-miR-15b-5p, hsa-miR-6784-3p
